HP_ABNORMALITY_OF_THE_PULMONARY_VEINS
Homo sapiens, MSigDB 2026.2.Hs, Human Phenotype Ontology

Abnormality of the pulmonary veins. An abnormality of the pulmonary veins. [https://orcid.org/0000-0002-0736-9199]

Exact source: HP:0011718

Members (97):
ACVR2B AFF4 B3GLCT BMPR2 BRWD1 CCDC39 CCDC40 CCNO CDC42 CFAP221 CFAP298 CFAP300 CFAP53 CFAP74 CIROP CIROZ CITED2 CLXN CRTAP DAND5 DAW1 DHCR24 DLL3 DNAAF1 DNAAF11
DNAAF19 DNAAF2 DNAAF3 DNAAF4 DNAAF5 DNAAF6 DNAH1 DNAH11 DNAH5 DNAH7 DNAH9 DNAI1 DNAI2 DNAJB13 DNAL1 DRC1 DRC2 DRC4 EIF2AK4 FOXF1 FOXJ1 GAS2L2 GDF1 GPC3 HES7
HYDIN KDM6A KDM6B KLHL20 KMT2D LFNG LRRC56 MCIDAS MED12 MESP2 MMP21 MYRF NEK10 NIPA1 NIPA2 NME5 NME8 NODAL ODAD1 ODAD2 ODAD3 ODAD4 OFD1 RERE RIPPLY2
RPGR RPS15A RSPH1 RSPH3 RSPH4A RSPH9 RSPO2 SFTPB SMAD2 SMC1A SPAG1 SPEF2 STK36 TBX5 TBX6 TMEM260 TTC12 TUBG1 WT1 ZFPM2 ZIC3 ZMYND10
